GO term: delta DNA polymerase complex
Species: Arabidopsis thaliana
Database: Gene Ontology annotations
Description: A multimeric DNA polymerase enzyme complex which differs in composition amongst species; in humans it is a heterotetramer of four subunits of approximately 125, 50, 68 and 12kDa, while in S. cerevisiae, it has three different subunits which form a heterotrimer, and the active enzyme is a dimer of this heterotrimer. Functions in DNA replication, mismatch repair and excision repair.
Identifier: GO:0043625
Synonyms: delta-DNA polymerase complex
Parent terms: is a DNA polymerase complex; is a nuclear protein-containing complex; part of nuclear replisome
Aspect: cellular component
Evidence codes: IBA biological aspect of ancestor; IEA electronic annotation

Genes annotated directly (3):
- AT5G63960 (DNA polymerase delta subunit 1): part of, IBA; IEA
- POLD2 (DNA polymerase delta small subunit): part of, IBA; IEA
- POLD3 (DNA-directed DNA polymerase): part of, IEA; IBA
